Organism: Homo sapiens
Source: DisGeNET, all sources
Class: Disease or Syndrome

Score 0.1 to 0.3 (47):
- BAX (BCL2 associated X, apoptosis regulator)
- TG (thyroglobulin)
- PIK3CA (phosphatidylinositol-4,5-bisphosphate 3-kinase catalytic subunit alpha)
- FAS (Fas cell surface death receptor)
- FOXP3 (forkhead box P3)
- ADA (adenosine deaminase)
- AKT1 (AKT serine/threonine kinase 1)
- FASLG (Fas ligand)
- CASP10 (caspase 10)
- ATN1 (atrophin 1)
- GPR35 (G protein-coupled receptor 35)
- HLA-DQA1 (major histocompatibility complex, class II, DQ alpha 1)
- HLA-DQB1 (major histocompatibility complex, class II, DQ beta 1)
- IL2RG (interleukin 2 receptor subunit gamma)
- IL7R (interleukin 7 receptor)
- LIG4 (DNA ligase 4)
- MECP2 (methyl-CpG binding protein 2)
- MST1 (macrophage stimulating 1)
- MT-CO1 (mitochondrially encoded cytochrome c oxidase I)
- MT-CO2 (mitochondrially encoded cytochrome c oxidase II)
- MT-CO3 (mitochondrially encoded cytochrome c oxidase III)
- MT-ND1 (mitochondrially encoded NADH dehydrogenase 1)
- MT-ND4 (mitochondrially encoded NADH dehydrogenase 4)
- MT-ND5 (mitochondrially encoded NADH dehydrogenase 5)
- MT-ND6 (mitochondrially encoded NADH dehydrogenase 6)
- MT-TF (mitochondrially encoded tRNA phenylalanine)
- MT-TH (mitochondrially encoded tRNA histidine)
- MT-TL1 (mitochondrially encoded tRNA leucine 1 (UUA/G))
- MT-TQ (mitochondrially encoded tRNA glutamine)
- MT-TS1 (mitochondrially encoded tRNA serine 1 (UCN))
- MT-TS2 (mitochondrially encoded tRNA serine 2 (AGU/C))
- MT-TW (mitochondrially encoded tRNA tryptophan)
- PRKCD (protein kinase C delta)
- PTEN (phosphatase and tensin homolog)
- RAG1 (recombination activating 1)
- RAG2 (recombination activating 2)
- RMRP (RNA component of mitochondrial RNA processing endoribonuclease)
- RPS6KA3 (ribosomal protein S6 kinase A3)
- STAT1 (signal transducer and activator of transcription 1)
- TBX2 (T-box transcription factor 2)
- TCF4 (transcription factor 4)
- RASGRP1 (RAS guanyl releasing protein 1)
- NLRP1 (NLR family pyrin domain containing 1)
- CHD7 (chromodomain helicase DNA binding protein 7)
- ZFAT (zinc finger and AT-hook domain containing)
- DCLRE1C (DNA cross-link repair 1C)
- ITCH (itchy E3 ubiquitin protein ligase)

Score below 0.1, mostly text-mined (57):
- TSHR (thyroid stimulating hormone receptor)
- TPO (thyroid peroxidase)
- BRAF (B-Raf proto-oncogene, serine/threonine kinase)
- HLA-DRB1 (major histocompatibility complex, class II, DR beta 1)
- CD274 (CD274 molecule)
- CTLA4 (cytotoxic T-lymphocyte associated protein 4)
- IL2RA (interleukin 2 receptor subunit alpha)
- CXCL10 (C-X-C motif chemokine ligand 10)
- ISG20 (interferon stimulated exonuclease gene 20)
- PIK3CB (phosphatidylinositol-4,5-bisphosphate 3-kinase catalytic subunit beta)
- PIK3CD (phosphatidylinositol-4,5-bisphosphate 3-kinase catalytic subunit delta)
- PIK3CG (phosphatidylinositol-4,5-bisphosphate 3-kinase catalytic subunit gamma)
- PTCH1 (patched 1)
- RET (ret proto-oncogene)
- VEGFA (vascular endothelial growth factor A)
- RBM45 (RNA binding motif protein 45)
- AFP (alpha fetoprotein)
- CALR (calreticulin)
- CD80 (CD80 molecule)
- CDC25B (cell division cycle 25B)
- CRP (C-reactive protein)
- EDN1 (endothelin 1)
- EDNRA (endothelin receptor type A)
- ERBB2 (erb-b2 receptor tyrosine kinase 2)
- ETS1 (ETS proto-oncogene 1, transcription factor)
- GAS6 (growth arrest specific 6)
- HLA-B (major histocompatibility complex, class I, B)
- HLA-DRB4 (major histocompatibility complex, class II, DR beta 4)
- HMGB1 (high mobility group box 1)
- ICAM1 (intercellular adhesion molecule 1)
- IL4 (interleukin 4)
- IL10 (interleukin 10)
- IL17A (interleukin 17A)
- IL18 (interleukin 18)
- MYD88 (MYD88 innate immune signal transduction adaptor)
- PRDX1 (peroxiredoxin 1)
- PDCD1 (programmed cell death 1)
- PTH (parathyroid hormone)
- RPL37 (ribosomal protein L37)
- RPS19 (ribosomal protein S19)
- CCL2 (C-C motif chemokine ligand 2)
- SELL (selectin L)
- TRIM21 (tripartite motif containing 21)
- SSB (small RNA binding exonuclease protection factor La)
- STAT3 (signal transducer and activator of transcription 3)
- THRB (thyroid hormone receptor beta)
- TLR2 (toll like receptor 2)
- TP53 (tumor protein p53)
- RNF112 (ring finger protein 112)
- CXCR4 (C-X-C motif chemokine receptor 4)
- H2AC18 (H2A clustered histone 18)
- H2AC20 (H2A clustered histone 20)
- PTPN22 (protein tyrosine phosphatase non-receptor type 22)
- ACAD8 (acyl-CoA dehydrogenase family member 8)
- MIR125A (microRNA 125a)
- MIR326 (microRNA 326)
- H2AC19 (H2A clustered histone 19)

Disease: Thyroiditis
UMLS: C0040147
